# shu complex

Organism: Homo sapiens
Source: Harmonizome dataset COMPARTMENTS Text-mining Protein Localization Evidence Scores
Set type: cellular component
Association: protein-cellular component associations from automated text-mining of biomedical literature
Measurement: association by text-mining

A protein complex involved in error-free DNA post-replication repair (PRR). In Saccharomyces cerevisiae the complex contains Csm2p, Psy3p, Shu1p, and Shu2p. (Gene Ontology, GO_0097196)

Genes (8):
- SWSAP1 (SWIM-type zinc finger 7 associated protein 1)
- RAD51 (RAD51 recombinase)
- UBE2V2 (ubiquitin conjugating enzyme E2 V2)
- SMC6 (structural maintenance of chromosomes 6)
- SMC5 (structural maintenance of chromosomes 5)
- TOP3A (DNA topoisomerase III alpha)
- RAD52 (RAD52 DNA repair protein)
- PCNA (proliferating cell nuclear antigen)
